Disease: familial febrile seizures 2
Species: Homo sapiens
Database: Rat Genome Database disease ontology annotations
Description: A familial febrile seizures that has material basis in variation in a region on chromosome 19p13.3.
Identifier: DOID:0111310
Synonyms: familial febrile convulsions 2; FEB2; HCN2-RELATED CONDITION; HCN2 RELATED DISORDER
Parent terms: is a familial febrile seizures
Evidence codes: EXP inferred from experiment; IAGP association of genotype and phenotype

Genes annotated directly (1):
- HCN2 (hyperpolarization activated cyclic nucleotide gated potassium and sodium channel 2): EXP from CTD; IAGP from ClinVar; IAGP from OMIM; 3 more
